Organism: Homo sapiens
Source: Enrichr library Rummagene signatures
Set type: gene sets mined from supplementary tables of open-access papers
Resource: https://rummagene.com/

Labelled up (20):
- EEF1A1 (eukaryotic translation elongation factor 1 alpha 1)
- EEF1A1P5 (eukaryotic translation elongation factor 1 alpha 1 pseudogene 5)
- EEF1B2 (eukaryotic translation elongation factor 1 beta 2)
- EEF2 (eukaryotic translation elongation factor 2)
- EIF3L (eukaryotic translation initiation factor 3 subunit L)
- EIF4B (eukaryotic translation initiation factor 4B)
- RPL23 (ribosomal protein L23)
- RPL4 (ribosomal protein L4)
- RPL5 (ribosomal protein L5)
- RPL6 (ribosomal protein L6)
- RPL7 (ribosomal protein L7)
- RPLP0 (ribosomal protein lateral stalk subunit P0)
- RPLP0P6 (ribosomal protein lateral stalk subunit P0 pseudogene 6)
- RPS17 (ribosomal protein S17)
- RPS23 (ribosomal protein S23)
- RPS3A (ribosomal protein S3A)
- RPS4X (ribosomal protein S4 X-linked)
- RPS6 (ribosomal protein S6)
- RPSA (ribosomal protein SA)
- RPSA2 (ribosomal protein SA 2)

Gene set: PMC8006316-Table 3.xlsx-Mock Vs Zika ALL UP-id
Study: PMC8006316
